# Brugada syndrome 1

Organism: Homo sapiens
Source: GenCC gene-disease validity submissions

Genes (1):
- SCN5A (sodium voltage-gated channel alpha subunit 5): definitive (autosomal dominant, Ambry Genetics); strong (autosomal dominant, Genomics England PanelApp); strong (autosomal dominant, Labcorp Genetics (formerly Invitae)) PMID:20129283 PMID:22789973; definitive (autosomal dominant, Laboratory for Molecular Medicine); 1 more

Shown not to apply (8):
- KCNJ8 (potassium inwardly rectifying channel subfamily J member 8): disputed evidence (autosomal dominant, PanelApp Australia) PMID:24176758 PMID:24700710
- HCN4 (hyperpolarization activated cyclic nucleotide gated potassium channel 4): disputed evidence (autosomal dominant, ClinGen) PMID:15123648 PMID:19165230
- PKP2 (plakophilin 2): disputed evidence (autosomal dominant, ClinGen) PMID:8922383 PMID:19661460
- SCN1B (sodium voltage-gated channel beta subunit 1): disputed evidence (autosomal dominant, ClinGen) PMID:18464934 PMID:22155597
- KCND3 (potassium voltage-gated channel subfamily D member 3): disputed evidence (autosomal dominant, ClinGen) PMID:10200233 PMID:21349352
- GPD1L (glycerol-3-phosphate dehydrogenase 1 like): disputed evidence (autosomal dominant, ClinGen) PMID:17967977 PMID:18762705
- CACNA2D1 (calcium voltage-gated channel auxiliary subunit alpha2delta 1): disputed evidence (autosomal dominant, ClinGen) PMID:19429829 PMID:20817017
- SCN2B (sodium voltage-gated channel beta subunit 2): disputed evidence (autosomal dominant, ClinGen) PMID:19808477 PMID:23559163

Identifier: MONDO:0011001
